Relations of Saccharomyces cerevisiae COG2 in curated interaction databases, through Pathway Commons

COG2 interacts with ATG12 (BioGRID) [PMID 20065092]; ATG13 (IntAct/BioGRID) [PMID 10688190]; BET1 (BioGRID) [PMID 18086915]; CCR4 (BioGRID) [PMID 29158339]; COG1 (IntAct/BioGRID) [PMID 11703943, 12006647, 12011112, 15932880, 16429126, 16554755 and 2 more]; COG3 (IntAct/BioGRID) [PMID 10512869, 10562277, 11283351, 11703943, 11733049, 12006647 and 8 more]; COG4 (IntAct/BioGRID) [PMID 10688190, 11283351, 11703943, 11733049, 12006647, 12011112 and 5 more]; COG5 (IntAct/BioGRID) [PMID 11703943, 15932880, 16429126, 16554755, 18086915]; COG6 (IntAct/BioGRID) [PMID 11703943, 12006647, 12011112, 15932880, 16429126, 16554755 and 1 more]; COG7 (IntAct/BioGRID) [PMID 11703943, 15932880, 16429126, 16554755, 18086915]; COG8 (IntAct/BioGRID) [PMID 11703943, 15932880, 16429126, 16554755, 18086915, 20972446]; NDC80 (IntAct/BioGRID) [PMID 18719252]; NRP1 (IntAct) [PMID 16429126]; SLF1 (BioGRID) [PMID 22271760]; SNX4 (IntAct/BioGRID) [PMID 15263065, 20065092].
COG2 is in a complex with COG1 (IntAct) [PMID 14681455, 16406524]; COG3 (IntAct) [PMID 14681455, 16406524]; COG4 (IntAct) [PMID 14681455, 16406524]; COG5 (IntAct) [PMID 14681455, 16406524]; COG6 (IntAct) [PMID 14681455, 16406524]; COG7 (IntAct) [PMID 14681455, 16406524]; COG8 (IntAct) [PMID 14681455, 16406524].